# Dlgap1

Organism: Mus musculus
Source: miEAA, NPInter mature

microRNAs (8):
- mmu-miR-147-3p
- mmu-miR-205-5p
- mmu-miR-210-3p
- mmu-miR-365-3p
- mmu-miR-5129-3p
- mmu-miR-532-5p
- mmu-miR-6339
- mmu-miR-6386
